ADCY9 (Homo sapiens): relations recorded in curated interaction databases

ADCY9 interacts with AFDN (BioGRID) [PMID 34079125]; ALG5 (BioGRID) [PMID 33961781]; ANAPC2 (BioGRID) [PMID 34079125]; ANKMY2 (BioGRID) [PMID 33961781]; APOA1 (IntAct) [PMID 33845483]; AREG (IntAct/BioGRID) [PMID 26186194, 28514442, 33961781]; ARF6 (BioGRID) [PMID 34079125]; ARL15 (BioGRID) [PMID 35844135]; ATP2A1 (BioGRID) [PMID 34079125]; AVPR1B (BioGRID) [PMID 33961781]; B3GAT1 (BioGRID) [PMID 34079125]; BCAP31 (BioGRID) [PMID 34079125]; C11orf52 (BioGRID) [PMID 34079125]; C1orf43 (BioGRID) [PMID 33961781]; C3orf52 (BioGRID) [PMID 33961781]; CANX (IntAct/BioGRID) [PMID 29568061]; CAV1 (BioGRID) [PMID 34079125]; CD27 (IntAct/BioGRID) [PMID 26186194, 28514442, 33961781]; CDC42 (BioGRID) [PMID 31871319]; CDH1 (BioGRID) [PMID 25468996]; CISD2 (BioGRID) [PMID 33961781]; CKAP4 (BioGRID) [PMID 34079125]; CLGN (BioGRID) [PMID 33961781]; CLMN (BioGRID) [PMID 33961781]; COX7A2L (BioGRID) [PMID 33961781].
ADCY9 interacts with CTXN1 (BioGRID) [PMID 33961781]; CXADR (BioGRID) [PMID 34079125]; CYP2C9 (BioGRID) [PMID 34079125]; CYP51A1 (BioGRID) [PMID 33961781]; DERL1 (BioGRID) [PMID 34079125]; DHFR2 (BioGRID) [PMID 34079125]; DIRAS3 (BioGRID) [PMID 34079125]; DNAJC1 (BioGRID) [PMID 33957083]; DNAJC16 (BioGRID) [PMID 33957083]; DNAJC18 (BioGRID) [PMID 33961781]; DNAJC22 (BioGRID) [PMID 33957083]; DNAJC25 (BioGRID) [PMID 33957083]; DNAJC5 (BioGRID) [PMID 33957083]; DNAJC5B (BioGRID) [PMID 33957083]; DNAJC7 (BioGRID) [PMID 33957083]; ELOVL5 (BioGRID) [PMID 34079125]; EMD (BioGRID) [PMID 34079125]; ERGIC1 (BioGRID) [PMID 34079125]; EXTL3 (BioGRID) [PMID 33961781]; FKBP8 (BioGRID) [PMID 32877691]; FNDC3A (BioGRID) [PMID 33961781]; FUT8 (BioGRID) [PMID 33961781]; GINM1 (IntAct/BioGRID) [PMID 26186194, 28514442, 33961781]; GJA1 (BioGRID) [PMID 34079125]; GJD3 (BioGRID) [PMID 34079125].
ADCY9 interacts with GPR21 (IntAct/BioGRID) [PMID 28514442, 33961781]; HAX1 (BioGRID) [PMID 32877691]; HMGCR (BioGRID) [PMID 33961781]; HSD17B11 (BioGRID) [PMID 34079125]; HSD3B7 (BioGRID) [PMID 34079125]; HSPB1 (IntAct/BioGRID) [PMID 25277244]; IER3IP1 (IntAct/BioGRID) [PMID 28514442]; ITPRIPL1 (BioGRID) [PMID 33961781]; JMJD6 (BioGRID) [PMID 33961781]; KRAS (BioGRID) [PMID 30639242, 34079125]; LAMP1 (BioGRID) [PMID 34079125]; LAMP2 (BioGRID) [PMID 34079125]; LAMP3 (BioGRID) [PMID 34079125]; LAMTOR1 (BioGRID) [PMID 34079125]; LEMD3 (BioGRID) [PMID 33961781]; LGALS3 (IntAct/BioGRID) [PMID 26186194, 28514442, 33961781]; LGALS8 (IntAct/BioGRID) [PMID 26186194, 28514442, 33961781]; LGALS9B (BioGRID) [PMID 33961781]; LMAN1 (BioGRID) [PMID 34079125]; LRRC59 (BioGRID) [PMID 34079125]; LRRTM3 (BioGRID) [PMID 33961781]; LYN (BioGRID) [PMID 34079125]; MBLAC2 (BioGRID) [PMID 33961781]; MBOAT7 (BioGRID) [PMID 33961781]; MS4A15 (BioGRID) [PMID 33961781].
ADCY9 interacts with NEMP1 (IntAct/BioGRID) [PMID 28514442, 33961781]; NLGN1 (BioGRID) [PMID 33961781]; NLGN2 (BioGRID) [PMID 33961781]; NOS1 (BioGRID) [PMID 33961781]; NUP155 (BioGRID) [PMID 34079125]; OCLN (BioGRID) [PMID 34079125]; OMA1 (BioGRID) [PMID 33961781]; OTULINL (BioGRID) [PMID 31056421]; PANX1 (BioGRID) [PMID 34079125]; PIANP (IntAct/BioGRID) [PMID 28514442, 33961781]; PLGRKT (IntAct) [PMID 29568061]; POPDC2 (BioGRID) [PMID 26186194]; PTPN1 (BioGRID) [PMID 32877691]; PTRH2 (BioGRID) [PMID 29568061]; PXMP2 (BioGRID) [PMID 34079125]; PXYLP1 (IntAct/BioGRID) [PMID 28514442, 33961781]; RAB11A (BioGRID) [PMID 34079125]; RAB2A (BioGRID) [PMID 34079125]; RAB35 (BioGRID) [PMID 34079125]; RAB4A (BioGRID) [PMID 34079125]; RAB5A (BioGRID) [PMID 34079125]; RAB5C (BioGRID) [PMID 34079125]; RAB9A (BioGRID) [PMID 34079125]; RAC1 (BioGRID) [PMID 31871319]; RAC2 (BioGRID) [PMID 31871319].
ADCY9 interacts with RAC3 (BioGRID) [PMID 31871319]; REEP5 (BioGRID) [PMID 34079125]; RHOA (BioGRID) [PMID 31871319]; RHOB (BioGRID) [PMID 31871319, 34079125]; RHOC (BioGRID) [PMID 31871319]; RHOD (BioGRID) [PMID 31871319]; RHOF (BioGRID) [PMID 31871319]; RHOG (BioGRID) [PMID 31871319]; RHOH (BioGRID) [PMID 31871319]; RHOJ (BioGRID) [PMID 31871319]; RHOQ (BioGRID) [PMID 31871319]; RHOU (BioGRID) [PMID 31871319]; RHOV (BioGRID) [PMID 31871319]; RND1 (BioGRID) [PMID 31871319]; RND2 (BioGRID) [PMID 31871319]; RND3 (BioGRID) [PMID 31871319]; RNF149 (BioGRID) [PMID 33961781]; RPN1 (BioGRID) [PMID 34079125]; RPN2 (BioGRID) [PMID 34079125]; RPRM (BioGRID) [PMID 33961781]; SAR1B (BioGRID) [PMID 35844135]; SEC61B (BioGRID) [PMID 32788342, 34079125]; SEC62 (BioGRID) [PMID 34079125]; SEC63 (BioGRID) [PMID 33957083]; SIDT2 (BioGRID) [PMID 33961781].
ADCY9 interacts with SLC20A1 (IntAct/BioGRID) [PMID 28514442, 33961781]; SSR1 (BioGRID) [PMID 34079125]; ST7 (BioGRID) [PMID 29395067]; STIM1 (BioGRID) [PMID 34079125]; STX4 (BioGRID) [PMID 34079125]; STX6 (BioGRID) [PMID 34079125]; STX7 (IntAct/BioGRID) [PMID 26186194, 28514442, 33961781, 34079125]; SYNE3 (BioGRID) [PMID 34079125]; TGFA (BioGRID) [PMID 33961781]; TMEM143 (BioGRID) [PMID 33961781]; TMEM17 (IntAct/BioGRID) [PMID 26638075]; TMPO (BioGRID) [PMID 34079125]; TMT1A (BioGRID) [PMID 34079125]; TOP3B (BioGRID) [PMID 35748872]; TPTE (IntAct/BioGRID) [PMID 27880917]; TTYH1 (BioGRID) [PMID 33961781]; VIRMA (BioGRID) [PMID 29507755]; ZDHHC12 (BioGRID) [PMID 33961781]; ZMYND8 (BioGRID) [PMID 31753913].